Organism: Homo sapiens
Source: MSigDB 2026.2.Hs, Human Phenotype Ontology

Members (17):
ASNS, ATP6AP2, C2CD3, CSPP1, DNMT1, EIF2B5, ESAM, KCNN2, KIAA0586, KIDINS220, LARGE1, MED25, ODC1, RNU6ATAC, TAOK1, TTC5, USP7

Gene list: HP_ABNORMAL_THIRD_VENTRICLE_MORPHOLOGY
Abnormal third ventricle morphology. An abnormality of the third ventricle. [https://orcid.org/0000-0002-0736-9199]
Exact source: HP:0010951
